# cysteine synthase activity

Organism: Candidozyma auris
Source: Gene Ontology annotations
Aspect: molecular function
Evidence codes: IEA electronic annotation

Catalysis of the reaction: O3-acetyl-L-serine + hydrogen sulfide = L-cysteine + acetate.

Genes annotated directly (1):
- B9J08_005428: enables, IEA

Identifier: GO:0004124
Synonyms: cysteine synthase activity, acting on O-acetyl-L-serine
Parent terms: is a transferase activity, transferring alkyl or aryl (other than methyl) groups
